Organism: Homo sapiens
Source: Enrichr library Orphanet Augmented 2021
Set type: genes associated with a disease
Resource: http://www.orphadata.org/

Genes (101):
GINS2, HAUS8, TIPIN, DSN1, TTF2, CNOT9, RFWD3, ADSL, EXOSC7, NIP7, LRR1, MTFR2, SLC25A19, TMA16, RAD51, TIMM8A, MRTO4, WDR4, MRM2, CDCA4, SSBP1, NUP88, NR2C2AP, RNASEH2A, NUP37,
POLR1C, RFT1, QTRT2, NUP93, ALG8, TDP1, DBR1, SHQ1, CENPL, UTP14A, PNO1, NUP85, PRPF4, GINS3, PRIM1, FDXACB1, NUDT5, RABEPK, RFC2, MRPL3, EXOSC3, WDR76, POLR1B, EEF2KMT, RCC1,
ALG1, PIGW, NLE1, DTYMK, SAAL1, TOE1, POP1, YARS2, NOP16, POC1A, EMG1, WDR12, TFB1M, ELP6, POP5, EXOSC2, PTDSS1, ISG20L2, EFTUD2, FANCD2, GINS4, CSTF1, GEMIN4, UMPS, RFC5,
UTP6, GART, PA2G4, POLA2, PRIM2, CNOT10, ORC1, POLR3K, CHEK2, BUB3, FXN, MTFMT, PSME3, EIF2B1, NAT10, DDIAS, SF3A3, THG1L, PPIH, APTX, UBIAD1, RPP30, ARHGEF39, RPUSD2, WDR77,
METTL2A

Gene set: RFT1-CDG ORPHA:244310
